# spermatogenic failure 77

Organism: Xenopus laevis
Source: Alliance of Genome Resources disease annotations
Evidence codes: IEA electronic annotation

A spermatogenic failure characterized by extreme oligozoospermia or azoospermia that has material basis in homozygous or compound heterozygous mutation in the FKBP6 gene on chromosome 7q11.23.

Associated genes (1):
- fkbp6.L (FKBP prolyl isomerase family member 6 L homeolog): implicated via orthology, IEA based on FKBP6 (Hsa)

Identifier: DOID:0070576
Synonyms: SPGF77
Parent terms: is a autosomal recessive disease; is a spermatogenic failure
